GO term: response to nitrate
Species: Pseudomonas aeruginosa PAO1
Database: Gene Ontology annotations
Description: Any process that results in a change in state or activity of a cell or an organism (in terms of movement, secretion, enzyme production, gene expression, etc.) as a result of a nitrate stimulus.
Identifier: GO:0010167
Parent terms: is a response to nitrogen compound; is a response to oxygen-containing compound
Aspect: biological process
Evidence codes: IDA direct assay

Genes annotated directly (1):
- PA3038 (porin): involved in, IDA PMID:26459101
